# Serine biosynthesis

Organism: Homo sapiens
Source: Human Protein Atlas

Genes (3):
- PHGDH (phosphoglycerate dehydrogenase)
- PSAT1 (phosphoserine aminotransferase 1)
- PSPH (phosphoserine phosphatase)
